# high mobility group box 1 binding

Organism: Mus musculus
Source: Gene Ontology annotations
Aspect: molecular function
Evidence codes: ISO sequence orthology

Binding to high mobility group box 1 (HMBGB1).

Genes annotated directly (1):
- Ager (advanced glycosylation end product-specific receptor): enables, ISO

Identifier: GO:0070379
Synonyms: HMGB1 binding
Parent terms: is a cytokine binding
